GO term: negative regulation of telomeric D-loop disassembly
Species: Bos taurus
Database: Gene Ontology annotations
Description: Any process that stops, prevents or reduces the frequency, rate or extent of telomeric D-loop disassembly.
Identifier: GO:1905839
Synonyms: down regulation of telomeric D-loop disassembly; down-regulation of telomeric D-loop disassembly; downregulation of telomeric D-loop disassembly
Parent terms: is a negative regulation of telomeric loop disassembly; is a regulation of telomeric D-loop disassembly
Regulates: negatively regulates telomeric D-loop disassembly
Aspect: biological process
Evidence codes: IBA biological aspect of ancestor

Genes annotated directly (1):
- TERF2 (telomeric repeat binding factor 2): involved in, IBA
